mmu-miR-455-3p
Mus musculus, Enrichr library miRTarBase 2017

Set type: experimentally supported targets of a microRNA
Resource: http://mirtarbase.mbc.nctu.edu.tw/

Genes (11):
Chchd2 Egr2 Eif2ak2 Gprc5b Isx Kcnk6 Rnf139 Runx2 St6galnac6 Tmem132b Zfp354a
